Disease: Infantile-Onset Multisystem Neurologic, Endocrine, and Pancreatic Disease 1
Species: Rattus norvegicus
Database: Rat Genome Database disease ontology annotations
Identifier: DOID:9005516
Synonyms: IMNEPD1; PTRH2-related condition
Parent terms: is a Infantile-Onset Multisystem Neurologic, Endocrine, and Pancreatic Disease
Evidence codes: ISO sequence orthology

Genes annotated directly (1):
- Ptrh2 (peptidyl-tRNA hydrolase 2): ISO from OMIM; ISO from ClinVar PMID:25741868
